SY-5609
Homo sapiens, Probes & Drugs

Targets (10):
- CCNE1 (cyclin E1): biochemical pActivity 5.26
- CCNH (cyclin H): biochemical pActivity 8.64; cellular pActivity 8.6
- CCNK (cyclin K): biochemical pActivity 5.77
- CCNT1 (cyclin T1): biochemical pActivity 5.72
- CDK12 (cyclin dependent kinase 12): biochemical pActivity 5.77
- CDK2 (cyclin dependent kinase 2): biochemical pActivity 5.26
- CDK7 (cyclin dependent kinase 7): biochemical pActivity 8.64; cellular pActivity 8.6
- CDK9 (cyclin dependent kinase 9): biochemical pActivity 5.72
- CYP2D6 (cytochrome P450 family 2 subfamily D member 6 (gene/pseudogene)): biochemical pActivity 7.12
- MNAT1 (MNAT1 component of CDK activating kinase): biochemical pActivity 8.64; cellular pActivity 8.6
